# response to nicotine

Organism: Sus scrofa
Source: Gene Ontology annotations
Aspect: biological process
Evidence codes: IBA biological aspect of ancestor; IEA electronic annotation; ISS sequence or structural similarity

Any process that results in a change in state or activity of a cell or an organism (in terms of movement, secretion, enzyme production, gene expression, etc.) as a result of a nicotine stimulus.

Genes annotated directly (5):
- CHRNA4 (cholinergic receptor nicotinic alpha 4 subunit): involved in, IBA; IEA
- CHRNA5 (cholinergic receptor nicotinic alpha 5 subunit): involved in, IBA; IEA
- CHRNB2 (cholinergic receptor nicotinic beta 2 subunit): involved in, IEA
- HMOX1 (heme oxygenase 1): involved in, IEA; ISS
- KDSR (3-ketodihydrosphingosine reductase): involved in, IEA

Genes annotated directly: involved in, IBA (5):
CHRNA1 CHRNA2 CHRNA3 CHRNA6 CHRNB3

Further genes annotated to more specific terms (5):
CHRNB1 RELA BAD NFKB1 TNF

Identifier: GO:0035094
Parent terms: is a response to chemical
Child terms with annotated genes: behavioral response to nicotine (5); cellular response to nicotine (4)
